pharyngeal arch 6
Danio rerio, FishEnrichr library Phenotype GeneRIF

Set type: genes linked to the term through PubMed papers that mention both

Genes (9):
creb3l2 edn1 ephb4a fgf3 hand2 lye myf5 pak2a shox
